# positive regulation of receptor signaling pathway via STAT

Organism: Bos taurus
Source: Gene Ontology annotations
Aspect: biological process
Evidence codes: IEA electronic annotation; ISS sequence or structural similarity

Any process that activates or increases the frequency, rate or extent of receptor signaling pathway via STAT.

Genes annotated directly (1):
- IL6 (interleukin 6): involved in, ISS

Genes annotated directly: involved in, IEA (6):
- NMI (N-myc and STAT interactor)
- MGAT5 (alpha-1,6-mannosylglycoprotein 6-beta-N-acetylglucosaminyltransferase)
- CCL5 (C-C motif chemokine ligand 5)
- TGFB1 (transforming growth factor beta 1)
- IL7R (interleukin 7 receptor)
- NLK (nemo like kinase)

Further genes annotated to more specific terms (24):
- LEP (leptin)
- CSH2 (chorionic somatomammotropin hormone 2)
- PRP1 (prolactin-related protein 1)
- PRP4 (prolactin-related protein 13)
- GH1 (growth hormone 1)
- WDR48 (WD repeat domain 48)
- IL26 (interleukin 26)
- EP300 (E1A binding protein p300)
- CSF2RA (colony stimulating factor 2 receptor subunit alpha)
- CYP1B1 (cytochrome P450 family 1 subfamily B member 1)
- IL10RA (interleukin 10 receptor subunit alpha)
- NOTCH1 (notch receptor 1)
- PRP3 (prolactin-related protein 3)
- HES1 (hes family bHLH transcription factor 1)
- USP1 (ubiquitin specific peptidase 1)
- IL10 (interleukin 10)
- KIT (KIT proto-oncogene, receptor tyrosine kinase)
- F2R (coagulation factor II thrombin receptor)
- IL10RB (interleukin 10 receptor subunit beta)
- PRP2 (prolactin-related protein 2)
- PRL (prolactin)
- IL5 (interleukin 5)
- GHR (growth hormone receptor)
- CAMK2A (calcium/calmodulin dependent protein kinase II alpha)

Identifier: GO:1904894
Synonyms: positive regulation of kinase activated-STAT cascade; positive regulation of kinase-STAT cascade; positive regulation of STAT signalling pathway; up regulation of kinase activated-STAT cascade; up regulation of kinase-STAT cascade; up regulation of STAT cascade
Parent terms: is a positive regulation of signal transduction; is a regulation of receptor signaling pathway via STAT
Regulates: positively regulates cell surface receptor signaling pathway via STAT
Child terms with annotated genes: positive regulation of receptor signaling pathway via JAK-STAT (26)
